Organism: Homo sapiens
Source: Harmonizome dataset GeneSigDB Published Gene Signatures
Set type: PubMedID
Association: gene-PubMedID associations by PubMedID of publication reporting gene signature
Measurement: association by data aggregation

Genes (61):
ADAMTSL3 ADGRG1 ANXA3 ARMCX1 ATP6V1D BACE1 BCL3 CADM1 CBFA2T3 CCDC91 CCNE2 CDKN1A CEP76 CISH CITED2 COL18A1 ENTREP1 FZD2 GTF2IRD1 HBS1L HEXIM1 KAT2B KLC1 KLF10 KLHL23
LAMB1 LARP4 MARCKS MPZL2 MRPS31 MSMB N4BP3 NAP1L2 NKAIN1 NR2F2 NT5C2 NUDT4 PAPSS2 PDE4DIP PDXK PFKFB3 PHLDA1 PSPH RASGRP1 RGS16 SAP30 SCARB1 SEC24D SKIL SMAD3
SNHG3 SNX1 SOX9 THBS1 TJP2 TMOD3 UBBP2 UGCG ULK1 VAV3 WIPF1

Gene set: 16457687-GeneList
Study: PMID:16457687
Link: http://genesigdb.org/genesigdb/signaturedetail.jsp?signatureId=16457687-GeneList
